Organism: Homo sapiens
Source: HGNC gene groups

Members (6):
SERTAD1 SERTAD4 SERTAD2 SERTAD3 CDCA4 SERTAD4BP

Gene group: SERTA domain containing (SERTAD)
The SERTA (for SEI-1, RBT-1, and TARA) domain is a motif of ~47 residues corresponding to the largest conserved region among TRIP-Br (transcriptional regulator interacting with the PHD-bromodomain) proteins, an evolutionarily conserved family restricted to higher eukaryotes. In SERTAD1-3 and CDCA4, the SERTA domain is found in association with a cyclin A-binding domain, a PHD-bromo binding domain and a conserved C-terminal region. In contrast, SERTAD4 shares only the SERTA and cyclin A-binding domains with other SERTADs. References: PMID:16546331.
Identifier: HGNC group 3800
